Organism: Homo sapiens
Source: ScType database
Tissue: Pancreas

Expressed markers (27):
LMO3, CARTPT, PAX6, PTGFR, ARX, ENTPD2, MEIS1, PXK, FXYD2, ISL1, SEMA3E, SCGB2A1, CMTM8, AQP3, PPY, THSD7A, ETV1, SCGN, SLITRK6, SERTM1, NEUROD1, EGR3, GPC5-AS1, APOBEC2, CHN2,
ABCC9, ZNF503

Cell type: Gamma (PP) cells, Pancreas
